# WP_ANGIOGENESIS_OVERVIEW

Organism: Homo sapiens
Source: MSigDB 2026.2.Hs, WikiPathways

Angiogenesis overview

Members (64):
- AKT1 (AKT serine/threonine kinase 1)
- ANGPT1 (angiopoietin 1)
- APC (APC regulator of Wnt signaling pathway)
- ATF2 (activating transcription factor 2)
- BAD (BCL2 associated agonist of cell death)
- BMX (BMX non-receptor tyrosine kinase)
- CDC42 (cell division cycle 42)
- CRK (CRK proto-oncogene, adaptor protein)
- DAG1 (dystroglycan 1)
- DOK2 (docking protein 2)
- ELK1 (ETS transcription factor ELK1)
- F2 (coagulation factor II, thrombin)
- FGF1 (fibroblast growth factor 1)
- FGFR1 (fibroblast growth factor receptor 1)
- FRS2 (fibroblast growth factor receptor substrate 2)
- GRB14 (growth factor receptor bound protein 14)
- GRB2 (growth factor receptor bound protein 2)
- GRB7 (growth factor receptor bound protein 7)
- IQGAP1 (IQ motif containing GTPase activating protein 1)
- KDR (kinase insert domain receptor)
- KRAS (KRas proto-oncogene, GTPase)
- MAP2K1 (mitogen-activated protein kinase kinase 1)
- MAP2K4 (mitogen-activated protein kinase kinase 4)
- MAP2K6 (mitogen-activated protein kinase kinase 6)
- MAP3K7 (mitogen-activated protein kinase kinase kinase 7)
- MAPK1 (mitogen-activated protein kinase 1)
- MAPK11 (mitogen-activated protein kinase 11)
- MAPK14 (mitogen-activated protein kinase 14)
- MAPK8 (mitogen-activated protein kinase 8)
- MMP14 (matrix metallopeptidase 14)
- MMP2 (matrix metallopeptidase 2)
- MMP9 (matrix metallopeptidase 9)
- MTOR (mechanistic target of rapamycin kinase)
- NCK1 (NCK adaptor protein 1)
- NOS3 (nitric oxide synthase 3)
- NOX4 (NADPH oxidase 4)
- NRP1 (neuropilin 1)
- PAK1 (p21 (RAC1) activated kinase 1)
- PDPK1 (3-phosphoinositide dependent protein kinase 1)
- PIK3CD (phosphatidylinositol-4,5-bisphosphate 3-kinase catalytic subunit delta)
- PLA2G1B (phospholipase A2 group IB)
- PLCG1 (phospholipase C gamma 1)
- PLXND1 (plexin D1)
- PRKCA (protein kinase C alpha)
- PTK2B (protein tyrosine kinase 2 beta)
- PTPN11 (protein tyrosine phosphatase non-receptor type 11)
- PXN (paxillin)
- RAC1 (Rac family small GTPase 1)
- RAF1 (Raf-1 proto-oncogene, serine/threonine kinase)
- ROBO1 (roundabout guidance receptor 1)
- ROBO4 (roundabout guidance receptor 4)
- SEMA3A (semaphorin 3A)
- SEMA4A (semaphorin 4A)
- SHB (SH2 domain containing adaptor protein B)
- SHC1 (SHC adaptor protein 1)
- SLIT2 (slit guidance ligand 2)
- SOS1 (SOS Ras/Rac guanine nucleotide exchange factor 1)
- SRC (SRC proto-oncogene, non-receptor tyrosine kinase)
- TEK (TEK receptor tyrosine kinase)
- TIMP2 (TIMP metallopeptidase inhibitor 2)
- TIMP4 (TIMP metallopeptidase inhibitor 4)
- VEGFA (vascular endothelial growth factor A)
- VHL (von Hippel-Lindau tumor suppressor)
- WAS (WASP actin nucleation promoting factor)

Exact source: WP1993
